gingival fibromatosis
Rattus norvegicus, Alliance of Genome Resources disease annotations

A gingival overgrowth characterized by benign, slowly progressive, nonhemorrhagic, fibrous enlargement of the oral masticatory mucosa.

Identifier: DOID:0060466
Synonyms: fibromatosis gingivae; gingival fibromatoses; hereditary gingival fibromatosis; hereditary gingival hyperplasia
Parent terms: is a gingival overgrowth; is a Mouth Abnormalities
Child terms with annotated genes: gingival fibromatosis 1 (1); gingival fibromatosis 6 (1); gingival fibromatosis 5 (1)
Evidence codes: IEA electronic annotation

Associated genes (1):
- Sos1 (SOS Ras/Rac guanine nucleotide exchange factor 1): implicated via orthology, IEA based on SOS1 (Hsa)

Further genes annotated to more specific terms (2):
Rest Zfp862
